# MYOFIBRIL

Organism: Homo sapiens
Source: Enrichr library COMPARTMENTS Curated 2025
Set type: proteins located in a subcellular compartment
Resource: https://compartments.jensenlab.org/Search

Genes (173):
ABRA, ACTA1, ACTC1, ACTL8, ACTN1, ACTN2, ACTN3, ACTN4, ADPRHL1, AHNAK, AHNAK2, ANK1, ANK2, ANK3, ANKRD1, ARHGEF25, ASB2, ATP2A1, ATP2B4, BIN1, BMP10, CACNA1C, CACNA1D, CACNA1S, CALM1,
CALM2, CALM3, CAPN3, CASQ1, CASQ2, CFL2, CSRP1, CSRP2, CSRP3, DES, DMD, DNAJB4, DNAJB6, DST, FHL2, FHL5, FKBP1A, FKBP1B, FLNA, FLNB, FLNC, FMNL3, GGPS1, HABP4, HRC,
IGFN1, ITGB1BP2, KCNE1, KCNN2, KLHL40, KLHL41, KRT19, KY, LDB3, LMOD1, LMOD2, LMOD3, LOC112694756, LRRC10, LRRC27, MYBPC1, MYBPC2, MYBPC3, MYBPH, MYBPHL, MYH1, MYH13, MYH15, MYH2, MYH3,
MYH4, MYH6, MYH7, MYH8, MYL1, MYL12B, MYL2, MYL3, MYL4, MYL7, MYL9, MYLK2, MYO18B, MYOM1, MYOM2, MYOM3, MYOT, MYOZ1, MYOZ2, MYOZ3, MYPN, MYZAP, NEB, NEBL, NEXN,
NOL6, NOS1AP, OBSCN, OBSL1, PALLD, PARVB, PCNX4, PDE4B, PDE4DIP, PDLIM1, PDLIM2, PDLIM3, PDLIM4, PDLIM5, PDLIM7, PGM5, PKN1, PLEC, POLR2M, PPP1R12A, PPP1R12B, PPP2R5A, PRICKLE4, PSMA6, PVALEF,
PYROXD1, RTN2, RYR1, RYR2, RYR3, SCN1A, SCN3B, SCN5A, SCN8A, SCO1, SCO2, SIMC1, SLC4A1, SLC8A1, SMPX, SORBS2, SRI, STUB1, SVIL, SYNC, SYNE1, SYNE2, SYNM, SYNPO, SYNPO2,
SYNPO2L, TCAP, TMOD1, TMOD2, TMOD3, TMOD4, TNNC2, TNNI1, TNNI2, TNNI3, TNNT1, TNNT2, TNNT3, TPM1, TPM2, TPM3, TPM4, TRIM63, TTR, TWF1, TWF2, UNC13D, VCL
